Organism: Homo sapiens
Source: MSigDB 2026.2.Hs, GO biological process

Members (6):
ANO6 ANO7 ANO9 PLSCR4 STXBP1 SYT1

Gene list: GOBP_CALCIUM_ACTIVATED_PHOSPHOLIPID_SCRAMBLING
calcium activated phospholipid scrambling
Exact source: GO:0061588
